Organism: Homo sapiens
Source: Enrichr library Rummagene transcription factors
Set type: gene sets mined from supplementary tables of open-access papers
Resource: https://rummagene.com/

Genes (56):
ADRA1D, ANKS3, ARL11, ATP1A1, CDYL, CLEC12B, CSH1, CSH2, CSHL1, DCBLD2, EXOSC6, GH1, GH2, GNAS, GPR180, HP, HPR, LIG1, LNPEP, LRRC37A, LRRC37A2, LRRC37A3, LRRC37B, MAGEA1, MAGEA10,
MAGEA11, MAGEA12, MAGEA2, MAGEA2B, MAGEA3, MAGEA4, MAGEA6, MAGEA8, MAGEA9, MAGEA9B, MFAP4, MKS1, MSX1, MYBL2, NDUFAF4, NISCH, P2RY14, PBRM1, PDLIM7, PRPH, PYCARD, REL, RTN2, SEMA6A, SIRPB1,
SIRPG, SKIC2, SLC15A4, SLC6A7, SQOR, TENT4A

Gene set: PMC3470785-NIHMS377161-supplement-3.pdf-232-MXD3 MXD3
Study: PMC3470785
